Myf5
Mus musculus, miEAA, TransmiR Transcription factors precursor

microRNAs (289):
mmu-mir-187, mmu-mir-7065, mmu-mir-7016, mmu-mir-7019, mmu-mir-6950, mmu-mir-30c-1, mmu-mir-6998, mmu-mir-140, mmu-mir-7009, mmu-mir-7055, mmu-mir-3473d, mmu-mir-1968, mmu-mir-7660, mmu-mir-449a, mmu-mir-300, mmu-mir-877, mmu-mir-3060, mmu-mir-7001, mmu-mir-6908, mmu-mir-133b, mmu-mir-7681, mmu-mir-1947, mmu-mir-5709, mmu-mir-106b, mmu-mir-5129,
mmu-mir-1954, mmu-mir-145a, mmu-mir-5131, mmu-mir-6937, mmu-mir-1b, mmu-mir-1953, mmu-mir-7687, mmu-mir-7656, mmu-mir-6902, mmu-mir-3097, mmu-mir-5104b, mmu-mir-6540, mmu-mir-5623, mmu-mir-3071, mmu-mir-148b, mmu-mir-6994, mmu-mir-7677, mmu-mir-28a, mmu-mir-1938, mmu-mir-7659, mmu-mir-500, mmu-mir-7017, mmu-mir-345, mmu-mir-6977, mmu-mir-6923,
mmu-mir-1306, mmu-mir-5618, mmu-mir-499, mmu-mir-7115, mmu-mir-466q, mmu-mir-7b, mmu-mir-5100, mmu-mir-6997, mmu-mir-1892, mmu-mir-7075, mmu-mir-5112, mmu-mir-6516, mmu-mir-1904, mmu-mir-6926, mmu-mir-677, mmu-mir-2861, mmu-mir-7040, mmu-mir-6907, mmu-mir-598, mmu-mir-8111, mmu-mir-196a-1, mmu-mir-7013, mmu-mir-1950, mmu-mir-449c, mmu-mir-3572,
mmu-mir-6931, mmu-mir-697, mmu-mir-5134, mmu-mir-7000, mmu-mir-6959, mmu-mir-6990, mmu-mir-7079, mmu-mir-6996, mmu-mir-7057, mmu-mir-582, mmu-mir-125b-1, mmu-mir-6969, mmu-mir-6988, mmu-mir-139, mmu-mir-6952, mmu-mir-338, mmu-mir-6897, mmu-mir-350, mmu-mir-667, mmu-mir-7081, mmu-mir-6958, mmu-mir-6394, mmu-mir-6901, mmu-mir-703, mmu-mir-6917,
mmu-mir-5125, mmu-mir-3966, mmu-mir-6398, mmu-mir-376c, mmu-mir-486a, mmu-mir-3099, mmu-mir-491, mmu-mir-7068, mmu-mir-6933, mmu-mir-3960, mmu-mir-10a, mmu-mir-7076, mmu-mir-709, mmu-mir-378a, mmu-mir-691, mmu-mir-7213, mmu-mir-6955, mmu-mir-7048, mmu-mir-6406, mmu-mir-12188, mmu-mir-7118, mmu-mir-8119, mmu-mir-33, mmu-mir-6910, mmu-mir-687,
mmu-mir-6976, mmu-mir-7237, mmu-mir-7067, mmu-mir-7072, mmu-mir-3068, mmu-let-7a-2, mmu-mir-188, mmu-mir-298, mmu-mir-449b, mmu-mir-25, mmu-mir-7676-1, mmu-mir-3064, mmu-mir-1946b, mmu-mir-6402, mmu-mir-8107, mmu-mir-8094, mmu-mir-93, mmu-mir-1291, mmu-mir-1943, mmu-mir-7650, mmu-mir-7117, mmu-mir-7089, mmu-mir-5624, mmu-mir-12180, mmu-mir-7663,
mmu-mir-6347, mmu-mir-101c, mmu-mir-7661, mmu-mir-133a-1, mmu-mir-12181, mmu-mir-7689, mmu-mir-151, mmu-mir-12196, mmu-mir-7036b, mmu-mir-1843a, mmu-mir-8114, mmu-mir-6345, mmu-mir-7084, mmu-mir-6916, mmu-mir-330, mmu-mir-6769b, mmu-mir-705, mmu-mir-3473a, mmu-mir-7005, mmu-mir-10b, mmu-mir-3074-2, mmu-mir-12186, mmu-mir-6982, mmu-mir-7042, mmu-mir-3084-1,
mmu-mir-6987, mmu-mir-1982, mmu-mir-5123, mmu-mir-7078, mmu-mir-3087, mmu-mir-7037, mmu-mir-296, mmu-mir-7021, mmu-mir-376a, mmu-mir-3618, mmu-mir-6363, mmu-mir-6929, mmu-mir-1942, mmu-mir-1956, mmu-mir-12197, mmu-mir-6984, mmu-mir-6974, mmu-mir-1224, mmu-mir-7031, mmu-mir-1933, mmu-mir-7066, mmu-mir-486b, mmu-mir-5046, mmu-mir-6975, mmu-mir-30e,
mmu-mir-190a, mmu-mir-7654, mmu-mir-7688, mmu-mir-1960, mmu-mir-7235, mmu-mir-7062, mmu-mir-6967-1, mmu-mir-3971, mmu-mir-331, mmu-mir-6965, mmu-mir-3058, mmu-mir-344g, mmu-mir-8116, mmu-mir-7093, mmu-mir-688, mmu-mir-1945, mmu-mir-6374, mmu-mir-12191, mmu-mir-5619, mmu-mir-7653, mmu-mir-128-1, mmu-mir-654, mmu-mir-362, mmu-mir-137, mmu-mir-8093,
mmu-mir-7091, mmu-mir-3100, mmu-mir-3569, mmu-mir-1981, mmu-mir-1941, mmu-mir-1958, mmu-mir-3076, mmu-mir-143, mmu-mir-6966, mmu-mir-12201, mmu-mir-678, mmu-mir-5113, mmu-mir-7070, mmu-mir-3089, mmu-mir-185, mmu-mir-6951, mmu-mir-7030, mmu-mir-6403, mmu-mir-676, mmu-mir-206, mmu-mir-692-1, mmu-mir-532, mmu-mir-7212, mmu-mir-7020, mmu-mir-8102,
mmu-mir-5103, mmu-mir-6912, mmu-mir-1901, mmu-mir-6541, mmu-mir-592, mmu-mir-7003, mmu-mir-7667, mmu-mir-6369, mmu-mir-6999, mmu-mir-466f-4, mmu-mir-876, mmu-mir-100, mmu-mir-6954, mmu-mir-22, mmu-mir-7240, mmu-mir-501, mmu-mir-7039, mmu-mir-8106, mmu-mir-5620, mmu-mir-8095, mmu-mir-12194, mmu-mir-425, mmu-mir-138-2, mmu-mir-761, mmu-mir-12185,
mmu-mir-6404, mmu-mir-3082, mmu-mir-207, mmu-mir-706, mmu-mir-6896, mmu-mir-12190, mmu-mir-210, mmu-mir-7080, mmu-mir-7061, mmu-mir-191, mmu-mir-7032, mmu-mir-694, mmu-mir-376b, mmu-mir-1964
